ZNF440 (zinc finger protein 440)
Homo sapiens, ChEA3 tissue library, lymphatic

Content: genes co-expressed with the factor in samples of this tissue

Co-expressed genes (300):
NAA25, SLC60A2, AGO3, CDKL5, ZNF562, ZNF8, TNRC6B, ZNF681, ZNF445, AC074141.3, CYB5R5, HCAR1, NCMAP, PARD6B, RAX2, MGA, MKRN5P, ZNF737, NPAP1, ZNF506, ZNF826P, ZNF320, RNFT2, ZNF91, CCSER1,
TAS2R30, ZNF439, GPLD1, GYG2P1, ATP9B, USF3, MYLK3, CDK13, SMG1, SLC35E3, ZNF616, CTD-2245F17.3, XKR9, ZFC3H1, ZNF708, NIPAL4, COA1, RP11-386I23.1, CHD2, TMEM212, HYKK, ACBD7, ZNF675, VPS13C, ARID1B,
PEX26, SETX, RPP14, RP5-1049G16.4, MYCBP2, CEP295, LRRC18, FRK, ZNF814, ABHD1, MAN1A2, USP34, ZNF585B, SUDS3, L2HGDH, MPV17L, ZNF148, ZNF788P, NSD1, ASB14, RC3H1, RP11-274B21.1, ARFGEF1, ZNF791, HNRNPA1P49,
ZNF557, TMEM45B, LRCH1, ZNF43, RP11-568G11.4, AP003068.18, SHISA9, RP11-484L7.2, SCAF11, GOLGA3, TCTN1, NIPAL1, FOXL2NB, TASOR2, BBIP1, ZNF527, RNF223, BLOC1S6, ZNF606, ZNF738, PDE6A, AKAP9, ZNF665, ZNF141, RP1-315G1.1,
WDPCP, SKIL, ZNF556, POU2F1, ANKLE2, TMEM192, ZNF66, GABPB2, GSTO2, NOL9, ATXN3, CSPP1, HOOK3, UBR5, BRWD1, MAVS, C2orf81, RBAK, BIRC6, GPATCH2, ZNF714, UPK3B, NUFIP2, ZNF793, RPL32P3,
ZNF546, CTB-167G5.6, PCDHA4, ZNF626, UGT8, TMEM154, THAP6, C12orf76, AP4S1, SLC52A1, LRCH3, PBRM1, XPNPEP3, ATP6V0A2, GPALPP1, ZNF350, FNBP1P1, ZNF493, ASH1L, ZNF695, ZNF483, GLIPR1L2, ICE2, KCTD18, SLC13A4,
INO80, EFCAB5, ADGRD2, GK5, AP1S3, RP11-307A17.2, BOD1L1, PIKFYVE, TEX10, RELCH, EXOSC6, ZNF486, ZFP14, STPG1, ORC4, ODCP, ARL10, EFCAB3, COX18, CLN5, TLR7, NXNL2, ZNF594, RBM33, ITSN2,
MAB21L3, KCNV1, PCF11, TUT4, KLHL33, DYRK1A, JMJD1C, ZNF268, CATSPERG, ZNF329, SOD2, DOP1B, ZNF850, MDM4, MIA2, TRIM33, RP5-1000K24.2, ZBTB37, SFXN2, LRRC19, C8orf34, TRIM72, OGA, GOSR1, ZC3H11D,
RNF169, DENND4A, ACOX1, HLA-DQA1, CSPG4P12, C4orf36, ANGEL2, CTC-281F24.3, ZBTB25, FARP2, YWHAQP5, USP24, RP11-313J2.1, TMEM266, KDM7A, ZNF430, AKR1B15, DELEC1, CYP1A2, BNIP3P24, OTUD4P1, ZNF844, RBSN, SLC28A2, UVSSA,
HLA-V, NUP43, PDCD6IPP2, POU5F2, ZNF780B, ZNF321P, ZNF124, ATP10B, FRYL, APC, ZNF471, KLC3, MBNL3, PHC3, ZNF611, METTL21A, ZNF721, AL023806.1, RP11-169L17.3, AC005281.1, GRAMD1C, ZNF726, SLC30A2, ELK4, KIAA1328,
MDN1, C2CD3, SETDB2, CEACAM22P, EP300, ZNRF2, TMEM105, PPARGC1B, DOP1A, TRIM71, CDK12, NOPCHAP1, TMC7, PDS5A, ZNF587, ARID3A, MORC4, TRIP11, CYP4F8, OLA1P3, ZNF99, RP5-961K14.2, TMEM236, TMEM268, RP11-33O4.2,
LRRC57, HERC2P8, ZNF652, PFN1P2, HNRNPA1P54, OFCC1, RALGAPA1, HERC2P5, PEX13, FAM241A, TSGA10, BRWD3, SETD2, RESF1, AP000705.8, ZNF397, LHFPL5, ZNF69, EIF4A2P2, ICE1, DDX6, ERV3-1, C15orf40, SMCHD1, TMEM182
